Transcription factor: ZNF626 (zinc finger protein 626)
Species: Homo sapiens
Database: ChEA3 tissue library, liver
Content: genes co-expressed with the factor in samples of this tissue

Co-expressed genes (300):
ZNF737, ZNF43, ZNF431, ZNF93, HOOK3, ZNF85, RCHY1, RP11-255H23.2, CDKL5, SEPTIN7, ZNF549, ZNF542P, ZNF486, SENP7, BEX4, ZNF253, ZNF615, ADD3, CNEP1R1, TMEM185A, ESCO1, APPL1, ZNF714, ZNF708, ZFP30,
ZNF28, ZNF614, ZNF876P, ZNF826P, IMPG2, ARL15, ZNF649, ARHGAP6, TRIM13, ZNF432, ZNF677, ZNF611, YWHAZ, UBE2Q2, DPY19L3, ARMCX3, STK26, ZNF91, RFX3, MBD5, ZNF793, ZNF681, ZNF117, ZNF347, TMEM108,
GRIP1, ARID3B, VPS8, PCYT1B, POLI, EGF, TBL1XR1, RAB3C, CEP135, ZNF154, C18orf54, PCNP, ZFP82, TNIK, MSANTD3-TMEFF1, ERV3-1, MAP4K5, ZNF518B, ZNF701, PELI2, ARMCX6, SANBR, TMEM64, ZNF585A, ZNF625,
ZNF555, ZNF430, ZRANB3, N4BP2, PAPSS1, NEDD4L, ZNF571, ZNF160, ERC2, INKA2, OFD1, CASP3, ZBTB34, STAU2, CDKN2AIP, LGALSL, EIF4E, DNAJB14, HTN3, ARHGAP5, DDX52, STXBP3, ELF1, CCNG1, SRSF12,
REEP1, TCEAL8, SSBP2, PTGES3L, PWWP2A, KPNA3, ZNF711, METTL22, ZNF225, BARD1, ZNF606, RNF38, CDC42, ACTR10, ZNF702P, ARFGEF1, KLHL7, ZNF382, TET2, ZNF14, MYO9A, CCSER1, ZNF440, RIT1, ZNF738,
FOXP1, ARHGEF9, SLC4A8, SACK1F, TC2N, ZNF761, TRAPPC2, TUT4, SCN3B, RAB3D, ADCY2, USP33, POC1B, AP1S2, FAM174B, CA13, ZNF260, FLRT3, STX7, AC000367.1, BLOC1S5, PDCD6IPP2, MACIR, B4GALT4, ZNF765,
ZNF234, MOSPD2, RCAN3, RIPOR2, AFP, PCDH15, ARRB1, TMEM87B, CCDC186, HYCC1, BEX3, KLF8, PAN3, DNAH9, IFRD1, ZNF813, UBXN2A, ZNF468, FAXC, DNAH12, INPP4B, FNBP1L, KLHL28, ME2, MAML3,
MARCHF6, ZNF92, GPBP1, FLRT2, MOB1A, TET1, B4GALT6, HINFP, ARHGAP8, CALM3, GRK3, APELA, MARCKSL1P2, CTC-359D24.3, PLEKHH1, KRAS, OPRD1, ZNF415, ZNF880, SOS1, SBSPON, ZNF286A, SPART, ABO, AMD1,
NAALAD2, STARD3NL, SUSD1, MIER3, ATP9A, TSPAN18, TMSB15A, CIDECP1, RP11-169L17.3, SLMAP, LZIC, PHACTR2, SKP2, ZNF136, CAMK2D, ALG13, PCMTD1, PPP5D1P, ZNF223, OCLN, KCNRG, WSB1, CTPS2, MMD, KIF2A,
CTD-2561J22.2, MTMR2, NT5C2, ZNF124, IZUMO2, B3GAT2, SHOC2, MYO3A, LAMTOR3, IRAG2, MYSM1, ZNF667, TMEM164, ZIK1P1, HPSE, EFCAB5, DLEU1, GAS2L1P2, GPD2, SLC35G1, ZNF792, MAN1A2, RALGPS1, AK9, TTC3,
ZMYM5, CTD-2245F17.3, AC078899.3, TMEM167A, UBA3, TDRD12, LHFPL2, CEP44, CHRNA7, CLHC1, GPR160, SMAD2, ZNF525, SNX24, HYAL4, LCOR, ZNF816, RCBTB1, KRABD5, LAMA1, SLC14A2, TPM3P9, HELB, SLC19A4P, RP11-484L7.1,
ANGPT1, PPP3CA, TEX9, NEGR1, ZNF582, PLD5, DNAJC10, AL356053.1, RPS6KB1, ESRP1, MANBA, CEP350, RSPRY1, COL4A5, KDM6A, AC006116.27, FZD3, TRNT1, ZNF211, CH17-258A22.4, ARPP19, RP11-420K14.1, INIP, CCT6A3P, PWWP3B
